Organism: Danio rerio
Source: FishEnrichr library GO Biological Process 2018
Set type: genes annotated to a Gene Ontology biological process

Genes (14):
- ash2l (ash2 like, histone lysine methyltransferase complex subunit)
- dnmt1 (DNA methyltransferase 1)
- dpy30 (dpy-30 histone methyltransferase complex regulatory subunit)
- dydc2 (DPY30 domain containing 2)
- ezh2 (enhancer of zeste 2 polycomb repressive complex 2 subunit)
- kmt5b (lysine methyltransferase 5B)
- kmt5c (lysine methyltransferase 5C)
- nsd2 (nuclear receptor binding SET domain protein 2)
- pagr1 (PAXIP1 associated glutamate-rich protein 1)
- prdm5 (PR domain containing 5)
- setdb2 (SET domain bifurcated histone lysine methyltransferase 2)
- smyd1b (SET and MYND domain containing 1b)
- suv39h1a (SUV39H1 histone lysine methyltransferase a)
- unga (uracil DNA glycosylase a)

Set: histone lysine methylation (GO:0034968)
